IGR37
Homo sapiens, Harmonizome dataset CCLE Cell Line Gene CNV Profiles

Set type: cell line
Association: gene-cell line associations by copy number variation of gene across cell lines
Measurement: copy number variation by microarray

High copy number (116):
TSPAN6, KIF9-AS1, MIR548AN, SAXO2, MEX3B, EFL1, SGCZ, PSG4, LOC284344, PSG5, LRRCC1, CPNE4, OR4C6, MITF, OR4S2, RBM33, RFPL4A, MYO18B, OR4P4, DNM1P41, AGBL1-AS1, GOLGA6L4, LOC440300, GOLGA2P7, LINC00052,
GOLGA6L5P, BNC1, HDGFL3, MIR9-3, LINC00928, MIR9-3HG, RHCG, SH3GL3, UBE2Q2P16, MRPL46, MRPS11, PLIN1, PEX11A, PARD6G-AS1, MESP1, WDR93, MESP2, ARPIN, ANPEP, MIR5094, ARPIN-AP3S2, AP3S2, PARD6G, LMO3, NMB,
LINC00933, WDR73, RLBP1, ABHD2, FANCI, POLG, TICRR, MIR548AP, ADNP2, BIRC6, ZSCAN2, SCAND2P, VPS33B, SV2B, DET1, MIR3529, MIR7-2, MIR1179, AEN, ISG20, UNC45A, HDDC3, MAN2A2, FURIN, FES,
PRC1, PRC1-AS1, RCCD1, ACAN, MFGE8, HAPLN3, UBE2Q2P1, KIF7, NTRK3-AS1, BLM, ALPK3, EFL1P1, PDE8A, SEC11A, AGBL1, KLHL25, MIR1276, NTRK3, SLC28A1, CRTC3, ZNF592, GABARAPL3, IDH2, NGRN, ZNF710,
ZNF774, FAM174B, PARG, PARGP1, TTLL13, GDPGP1, SEMA4B, CIB1, LOC100507217, SLCO3A1, PATJ, C15orf32, ST8SIA2, RGMA, LINC00930, MIR3175

Low copy number (832):
CTDSP2 SBNO2 LMO7 CCKAR GRAP SCLT1 WWC3 SLC2A13 RPL34-DT LOC644172 GPR143 RSU1 LINC01281 PCCB LOC100288814 ITGAE TMEM236 MIR511 CRPPA KHDRBS2 GLS2 SPRYD4 MIP APOF STAT2
PAN2 IL23A CNPY2 MRC1 ZC3H10 RPL41 PA2G4 ESYT1 RBMS2 NACA SNORD59B SNORD59A BAZ2A ATP5F1B PTGES3 PRIM1 LRRC37A4P ITGA7 BLOC1S1-RDH5 BLOC1S1 TMT1B CD63 RDH5 SARNP GDF11
MMP19 ORMDL2 TMEM198B DNAJC14 PYM1 DGKA OR6C4 OR6C68 OR6C70 CDK2 SUOX RAB5B PMEL OR2AP1 OR6C2 OR6C76 OR6C65 OR6C75 TIMELESS MYL6B MYL6 NABP2 SLC39A5 RNF41 CS
COQ10A TAC3 TSFM AVIL EEF1AKMT3 METTL1 RPS26 IKZF4 ERBB3 MAPK10 DEFB131A PXN-AS1 PLA2G1B PXN SIRT4 BICDL1 RPLP0 OR6C3 RAB35 OR9K2 HSD17B6 MARCHF9 AGAP2 TSPAN31 AGAP2-AS1
CDK4 B4GALNT1 SLC26A10P ARHGEF25 DTX3 SMARCC2 ANKRD52 LRP1 NXPH4 STAC3 R3HDM2 MIR1228 SHMT2 COXFA4L2 STAT6 NAB2 MYO1A ZBTB39 NEMP1 ACKR5 MIR26A2 ARHGAP9 INHBE GRAPL AMIGO2
PCED1B PCED1B-AS1 MIR4698 INHBC USP22 MIR1178 PRKAB1 RPL6 MSI1 MIR4498 OR10A7 OR6C6 OR6C74 HOXC10 HOXC13-AS HOTAIR HOXC11 HOXC12 HOXC13 MIR196A2 CALCOCO1 PIP4K2C DDIT3 MARS1 MBD6
DCTN2 CSRNP2 SLC61A1 SP7 MAP3K12 TARBP2 PRR13 AMHR2 NPFF IGFBP6 CSAD ZNF740 ITGB7 RARG PCBP2 SDR9C7 RDH16 WASHC5 TROAP DNAJC22 C1QL4 MCRS1 RHEBL1 PRPH SPATS2
KCNH3 LOC100335030 FAM186B TUBA1A TUBA1C TMPRSS12 NAA25 ERP29 TMEM116 TRAFD1 RAN DYRK2 LHX5 CFAP73 SLC8B1 SDSL RITA1 DDX54 DRC10 TPCN1 SDS TRIAP1 COX6A1 SRSF9 GATC
OAS1 NRAV DYNLL1 RND1 PRKAG1 KMT2D CACNB3 DDN DDX23 WNT10B ADCY6 MIR4701 CCNT1 SPMIP11 SNORA2B HRK MIR4472-2 MIR3198-2 LINC02381 LOC100240734 RFC5 PEBP1 LOC100506844 ATP23 ATG101
ACVR1B TAMALIN GTSF1 ZNF385A ITGA5 GPR84 COPZ1 MIR148B NFE2 RPAP3 KRT81 KRT7 LINC00592 KRT76 KRT74 KRT3 KRT73 KRT72 KRT1 KRT2 KRT6B KRT6C KRT6A KRT5 CBX5
HNRNPA1 HOXC6 HOXC9 HOXC8 LOC100652999 ATP5MC2 ATF7 OS9 TMT1A HIGD1C LETMD1 ESPL1 MYG1 PFDN5 AAAS SP1 PHETA1 CYP27B1 GLI1 LRIG3 KRT82 MIR3913-1 LRRC10 MIR3913-2 CCT2
LYZ MIR1279 YEATS4 BCDIN3D-AS1 AQP6 AQP5 AQP2 RACGAP1 GPD1 BCDIN3D LOC283332 ASIC1 SMARCD1 LMBR1L TUBA1B DHH FMNL3 PRPF40B TMBIM6 MIR1293 LIMA1 COX14 CERS5 FAM186A LLPH
ADAM1A HECTD4 STX2 KRT71 CAND1 USP30-AS1 ALKBH2 PLBD2 POP5 OAS3 DTX1 OAS2 RPH3A RNF10 TMPRSS2 FKBP11 ARF3 WNT1 MIR1291 KANSL2 SNORA2C SNORA2A MAP1LC3B2 LINC00173 RPSAP52
SMUG1 LOC100240735 MIR615 HOXC5 HOXC4 HNF1A HNF1A-AS1 HELB ACADS UNC119B MLEC MIR4700 ANKRD33 FIGNL2 WSB2 HSPB8 VSIG10 SUDS3 NR4A1 OR6C1 KRT80 DCD LACRT PPP1R1A PDE1B
NCKAP1L GLYCAM1 MUCL1 NEUROD4 TESPA1 TMBIM4 ENDOU KRT18 OR8S1 LALBA ANP32D LYLDT1 LINC02874 KRT77 KRT79 KRT78 KIF5A SLC4A8 DAZAP2 BIN2 POU6F1 TFCP2 SLC11A2 ZNF641 LOC283335
CUBN OR10P1 SOAT2 LINC01257 SH2B3 KRT86 NSMCE2 CPSF6 LOC100507250 SLC35E3 CAMKK2 RAP1B SNORA70G NCKAP5L RASAL1 TBX3 MAPKAPK5-AS1 ALDH2 KCTD10 CUX2 MIR620 USP30 FOXN4 TMEM233 UNG
COQ5 H1-7 CELA1 DRC2 SPRING1 FLJ12825 OASL CABP1 FBXO21 GCN1 IRAK3 SCN8A KRT4 SMAGP CCDC60 PTPN11 SPPL3 PTPRB RNFT2 KCNMB4 BEST3 CNOT2 SLC16A7 SLC38A2 CPM
P2RX4 FAIM2 NUP107 MDM2 NOS1 ASB8 PFKM CCDC184 OR10AD1 MAPKAPK5 SENP1 COL2A1 TMEM106C MYL2 VHRT MMAB UBE3B GIT2 LIPK SVOP DAO SLC48A1 TBX5 TBX5-AS1 GALNT6
TBC1D30 LINC02389 MSRB3 ACVRL1 LINC00934 HMGA2 EIF4B XPOT TBK1 MIR548C MIR548Z ANKS1B AVPR1A RXYLT1 ANAPC5 APPL2 NOPCHAP1 TMEM263 CRY1 C12orf75 RIC8B LARP4 ACAD10 FZD10 PPP1CC
FZD10-AS1 HVCN1 TCTN1 ANAPC7 RAD9B ARPC3 ATP2A2 VPS29 FAM216A GPN3 IFT81 C12orf76 ANKRD13A KICS2 LINC00485 PAH ASCL1 MIR4497 MVK TCHP FAM222A-AS1 FAM222A ZFC3H1 THAP2 GNS
IFNG IL26 SAXO6 IL22 SART3 FICD ISCU TMEM119 SELPLG CORO1C HDAC7 RAPGEF3 ADGRB3 FBXW8 WIF1 LEMD3 TMC1 P2RX7 C12orf43 C12orf56 MLXIP SNORA49 FAABTP MRS2P2 TBC1D15
SLC38A4 TCP11L2 LOC100505978 MTERF2 GNPTAB ATF1 DIP2B BRAP DRAM1 SYCP3 CCDC63 LOC100190940 PPTC7 MORN3 LINC01465 MIRLET7I MON2 TRPV4 GLTP SHROOM2 LOC100130238 EP400P1 NOC4L DDX51 GALNT9
MED13L SSH1 HCFC2 PIWIL1 KRT84 C12orf42 KRT8 PTPRR LRCOL1 RAB21 B3GNT4 DIABLO VPS33A TSPAN8 RAB3IP WASHC3 KRT83 WASHC4 CKAP4 SPIC ORAI1 IL31 IGF1 MIR3922 RASSF3
LINC00938 NFYB NT5DC3 UQCC6 HSP90B1 TDG MIR3652 GLT8D2 PSMD9 TWF1 FBRSL1 BCL7A DPY19L2 TBL1X VDR TRHDE-AS1 EP400 MMP17 SFSWAP SLC41A2 ARL1 PUS1 NUP37 SETD1B LINC01089
CTIF RNF34 ALDH1L2 ASCL4 PRDM4 PWP1 RFX4 LOC100287944 NUAK1 LOC728739 WSCD2 UTP20 SLC17A8 MYBPC1 LINC00943 PMCH LRRC43 USP15 SLC15A4 ALOX15 CLIP1-AS1 CLIP1 HPD YAF2 PUS7L
IRAK4 P2RX2 HIP1R ZNF26 DENR HCAR3 HCAR1 CCDC62 ZCRB1 UBC MIR5188 DHX37 LOC100128554 ULK1 RHOF SLC38A1 GAS2L3 CHPT1 TMEM120B SRGAP1 DEPDC4 SCYL2 SCAF11 CIT ZNF605
CMKLR1 ZCCHC8 VPS37B HCAR2 RSRC2 AACS TRHDE SRRM4 LINC00939 PARPBP LRRK2 EFNA2 FAM174C TNS2 FRS2 RFLNA ADORA3 LINC00944 LOC440117 PPM1H BLTP3B KDM2B DBX2 GXYLT1 KNTC1
CFAP251 ALG10B LGR5 ABCD2 ATP5F1D MIDN C4orf33 CIRBP-AS1 ACTR6 MYO1H ARID2 ATXN7L3B REDIC1 RACGAP1P1 TESC PPHLN1 PGAM5 KIF21A STAB2 TTC41P LOC100507377 MIR3612 CIRBP GOLGA2P5 MIR1827
PRICKLE1 ACACB PLEKHA8P1 CAPS2 GLIPR1L1 SCARB1 TAOK3 CBARP METAP2 HAL KRT75 ELK3 SLC9A7P1 ZNF84 ZNF140 SLF1 MIR3685 MIR331 SH3GL2 CHFR KCNC2 GLIPR1L2 LINC00507 PHF20L1 CNTN1
MIR4303 POLR3B KRT85 GOLGA3 USP44 LTA4H TMPO-AS1 LOC643770 MIR1251 CCDC38 MIR5700 CEP83-DT NELL2 MIR135A2 ANKLE2 NOS2 CDK17 ADAMTS20 NCOR2 AMDHD1 ABTB3 ANO4 TMPO TAFA2 SNORA53
BBS10 TSPAN19 SLC6A15 ALX1 MIR618 MIR4699 LYRM9 FOXN1 UNC119 SPAG5-AS1 PIGS SPAG5 RSKR ALDOC ZNF10 MKRN9P SNRPF SLC5A8 SLC25A3 MYF6 MYF5 MIR617 OSBPL8 KRT19P2 MIR492
NR2C1 NDUFA12 NTN4 NTS CEP83 PXMP2 LINC02393 SLC13A2 NALCN CPNE8 RASSF9 PPY2P PYY2 LUM KERA CCER1 EPYC POC1B-GALNT4 GALNT4 RLIG1 CEP290 TMTC3 ZC3H11D TRAF4 SNORD42A
SNORD4B NEK8 TLCD1 SLC46A1 LOC728084 IKBIP APAF1 VEZT PHLDA1 NAP1L1 CLLU1-AS1 CLLU1 PLEKHG7 ANO6 LINC01107 LGALS9 TMEM117 CSRP2 ZDHHC17 LRRIQ1 WSB1 MIR4522 RBM19 VTN VMA12
SEBOX MIR4723 ATXN2 SARM1 TMEM97 TNFAIP1 IFT20
